Relations of Homo sapiens MRPL11 in MSigDB transcription factor motif sets, through Pathway Commons

MRPL11 has its expression controlled by FOXO4; HNF4A; NR2F2; PITX2; PPARA; TAL1; TCF3; TCF4; YY1.